Organism: Candida albicans SC5314
Source: Gene Ontology annotations
Aspect: molecular function
Evidence codes: IBA biological aspect of ancestor; IDA direct assay; IGI genetic interaction; ISS sequence or structural similarity

Genes annotated directly (1):
- SRB1: enables, IGI with SGD:S000002213 PMID:9782489; IGI with SGD:S000002213 PMID:10913825; IDA PMID:10913825; ISS PMID:9782489; 2 more

GO term: mannose-1-phosphate guanylyltransferase (GTP) activity
Catalysis of the reaction: alpha-D-mannose 1-phosphate + GTP = diphosphate + GDP-alpha-D-mannose.
Identifier: GO:0004475
Synonyms: GTP:mannose-1-phosphate guanylyltransferase activity
Parent terms: is a guanylyltransferase activity
